GO term: origin recognition complex
Species: Candida dubliniensis CD36
Database: Gene Ontology annotations
Description: A multisubunit complex that is located at the replication origins of a chromosome.
Identifier: GO:0000808
Synonyms: ORC; origin of replication recognition complex
Parent terms: is a protein-containing complex; part of chromosome
Aspect: cellular component
Evidence codes: IEA electronic annotation

Genes annotated directly (3):
- CD36_24600 (origin recognition complex subunit 2): part of, IEA
- CD36_32490 (origin recognition complex subunit 5): part of, IEA
- ORC4 (origin recognition complex subunit 4): part of, IEA
